# Neuroendocrine cells, Blood

Organism: Homo sapiens
Source: singleCellBase
Tissue: Blood

Markers, PMID 30737256 (10):
- ASCL1 (achaete-scute family bHLH transcription factor 1)
- CGRP
- DLL3 (delta like canonical Notch ligand 3)
- GRP (gastrin releasing peptide)
- HES6 (hes family bHLH transcription factor 6)
- ISM1 (isthmin 1)
- MYC (MYC proto-oncogene, bHLH transcription factor)
- MYCL (MYCL proto-oncogene, bHLH transcription factor)
- NEUROD1 (neuronal differentiation 1)
- SYP (synaptophysin)

Subtypes: Pulmonary neuroendocrine cells
Papers: Generation of pulmonary neuroendocrine cells and SCLC-like tumors from Human embryonic stem cells
